# Insect_labium

Organism: Homo sapiens
Source: Enrichr library Jensen TISSUES
Set type: genes or proteins expressed in a tissue or cell type
Resource: http://tissues.jensenlab.org/

Genes (13):
- AKR1C1 (aldo-keto reductase family 1 member C1)
- ALPP (alkaline phosphatase, placental)
- ELOVL6 (ELOVL fatty acid elongase 6)
- GH2 (growth hormone 2)
- HAGHL (hydroxyacylglutathione hydrolase like)
- LHB (luteinizing hormone subunit beta)
- MRAS (muscle RAS oncogene homolog)
- NOTCH1 (notch receptor 1)
- PCYT1A (phosphate cytidylyltransferase 1A, choline)
- PROS1 (protein S)
- SAP18 (Sin3A associated protein 18)
- SIK1 (salt inducible kinase 1)
- SLA2 (Src like adaptor 2)
